Organism: Schizosaccharomyces pombe
Source: Gene Ontology annotations
Aspect: molecular function
Evidence codes: IEA electronic annotation

Genes annotated directly (2):
- pus7: enables, IEA
- cbf5 (pseudouridylate synthase Cbf5): enables, IEA

GO term: rRNA pseudouridine synthase activity
Catalysis of the reaction: a uridine in rRNA = a pseudouridine in rRNA. Conversion of uridine in an rRNA molecule to pseudouridine by rotation of the C1'-N-1 glycosidic bond of uridine in RNA to a C1'-C5.
Identifier: GO:0120159
Parent terms: is a pseudouridine synthase activity; is a catalytic activity, acting on RNA
